hydrolase activity, hydrolyzing O-glycosyl compounds
Candida albicans SC5314, Gene Ontology annotations

Catalysis of the hydrolysis of any O-glycosyl bond.

Identifier: GO:0004553
Synonyms: O-glucosyl hydrolase activity
Parent terms: is a hydrolase activity, acting on glycosyl bonds
Child terms with annotated genes: beta-fructofuranosidase activity (2); chitinase activity (5); mannosidase activity (5); glucosidase activity (25); trehalase activity (2); hexosaminidase activity (1); amylase activity (3); glucan 1,4-alpha-maltotriohydrolase activity (2); beta-glucanase activity (2)
Aspect: molecular function
Evidence codes: IBA biological aspect of ancestor; IEA electronic annotation; ISS sequence or structural similarity

Genes annotated directly (5):
- GCA2 (Gca2p): enables, IEA; IBA
- PHR1 (Phr1p): enables, ISS PMID:10559174
- SGA1 (glucan 1,4-alpha-glucosidase): enables, IBA
- GCA1 (Gca1p): enables, IBA
- PHR2 (1,3-beta-glucanosyltransferase): enables, ISS PMID:10559174

Genes annotated directly: enables, IEA (15):
GLC3, BGL22, UTR2, CRH11, CRH12, MP65, CAALFM_C401220CA, SCW11, PPG1, EXG2, BGL2, SCW4, CAALFM_C114060WA, CAALFM_C301820WA, NGS1

Further genes annotated to more specific terms (29):
ACF2 AMS1 ATC1 CAALFM_C303410CA CAALFM_C504940WA CAALFM_C505360CA CAALFM_CR02800CA CHT1 CHT2 CHT3 CHT4 CWH41 DCW1 DFG5 ENG1 GDB1 HAP41 HEX1 KRE6 KRE62 MAL2 MNS1 NTH1 ROT2 SKN1
SKN2 SPR1 SUN41 XOG1
